Organism: Mus musculus (genes given as human orthologs)
Source: Harmonizome dataset MPO Gene-Phenotype Associations
Set type: phenotype
Association: gene-phenotype associations from phenotyping studies of knockout mice
Measurement: association by various assays depending on phenotype

Genes (49):
ASXL1, AXIN1, BMP7, BRDT, CBX5, COA5, DACT1, DLL1, DLL3, DSCC1, DUSP4, EFNA1, ESCO1, FGF3, FGFR1, FST, GDF11, HOXD11, JMJD1C, KAT2A, KAT6A, LASP1, LFNG, MLLT3, MTA1,
MYSM1, NACC1, NDC1, NOTO, NRARP, PPP5C, PSIP1, RETREG3, RPL24, RPL38, RPS7, SFN, SH3GL2, SLC44A5, SPNS2, TBXT, TM9SF4, TWSG1, UBA2, WNT3A, WNT7A, ZBTB16, ZC3HC1, ZIC3

Gene set: decreased vertebrae number
Link: http://www.informatics.jax.org/searches/Phat.cgi?id=MP:0004645
